GO term: endocytosis
Species: Macaca mulatta
Database: Gene Ontology annotations
Description: A cellular process in which cells take up external materials or membrane constituents by the invagination of a part of the plasma membrane to form a new membrane-bounded vesicle.
Identifier: GO:0006897
Synonyms: endocytic import into cell; vesicle endocytosis
Parent terms: is a import into cell
Child terms with annotated genes: receptor-mediated endocytosis (128); pinocytosis (8); phagocytosis (90); ubiquitin-dependent endocytosis (6); caveolin-mediated endocytosis (3); presynaptic endocytosis (38); postsynaptic endocytosis (5)
Aspect: biological process
Evidence codes: IBA biological aspect of ancestor; IEA electronic annotation

Genes annotated directly (3):
- MYO6 (myosin VI): involved in, IEA; IBA
- HIP1 (huntingtin interacting protein 1): involved in, IEA; IBA
- SCARA5 (scavenger receptor class A member 5): involved in, IEA; IBA

Genes annotated directly: involved in, IBA (39):
- MYO5A (myosin VA)
- MYO5C (myosin VC)
- PIK3C3 (phosphatidylinositol 3-kinase catalytic subunit type 3)
- A0A5F7ZJN7
- EHD4 (EH domain containing 4)
- CDC42 (cell division cycle 42)
- MYO1D (myosin ID)
- DENND1B (DENN domain containing 1B)
- MYO15A (myosin XVA)
- EHD2 (EH domain containing 2)
- EHD3 (EH domain containing 3)
- MYO1F (myosin IF)
- MYO19 (myosin XIX)
- MYO7B (myosin VIIB)
- RHOV (ras homolog family member V)
- SH3GLB1 (SH3 domain containing GRB2 like, endophilin B1)
- NCKIPSD (NCK interacting protein with SH3 domain)
- MYO1H (myosin IH)
- SH3GL1 (SH3 domain containing GRB2 like 1, endophilin A2)
- EPS15L1 (epidermal growth factor receptor pathway substrate 15 like 1)
- ATP9B (ATPase phospholipid transporting 9B (putative))
- RHOU (ras homolog family member U)
- MIB1 (MIB E3 ubiquitin protein ligase 1)
- REPS1 (RALBP1 associated Eps domain containing 1)
- PPT1 (palmitoyl-protein thioesterase 1)
- RAB5A (RAB5A, member RAS oncogene family)
- DENND1A (DENN domain containing 1A)
- ATP9A (ATPase phospholipid transporting 9A (putative))
- MYO1A (myosin IA)
- RHOJ (ras homolog family member J)
- REPS2 (RALBP1 associated Eps domain containing 2)
- RAB20 (RAB20, member RAS oncogene family)
- RHOQ (ras homolog family member Q)
- DENND1C (DENN domain containing 1C)
- MYO1C (myosin IC)
- MYO1G (myosin IG)
- MYO7A (myosin VIIA)
- MYO5B (myosin VB)
- MYO1B (myosin IB)

Genes annotated directly: involved in, IEA (29):
- AP2M1 (adaptor related protein complex 2 subunit mu 1)
- ATP6V1H (ATPase H+ transporting V1 subunit H)
- BIN1 (bridging integrator 1)
- CLN3 (CLN3 lysosomal/endosomal transmembrane protein, battenin)
- DNM1 (dynamin 1)
- DNM2 (dynamin 2)
- EHD1 (EH domain containing 1)
- FNBP1 (formin binding protein 1)
- GTF2A1L (general transcription factor IIA subunit 1 like)
- INPPL1 (inositol polyphosphate phosphatase like 1)
- LDLR (low density lipoprotein receptor)
- LRP1B (LDL receptor related protein 1B)
- LRP8 (LDL receptor related protein 8)
- LRRK2 (leucine rich repeat kinase 2)
- MICALL1 (MICAL like 1)
- NECAP1 (NECAP endocytosis associated 1)
- NECAP2 (NECAP endocytosis associated 2)
- PICALM (phosphatidylinositol binding clathrin assembly protein)
- PIK3C2A (phosphatidylinositol-4-phosphate 3-kinase catalytic subunit type 2 alpha)
- RAB1A (RAB1A, member RAS oncogene family)
- RAB22A (RAB22A, member RAS oncogene family)
- RABEP1 (rabaptin, RAB GTPase binding effector protein 1)
- RABEP2 (rabaptin, RAB GTPase binding effector protein 2)
- SH3YL1 (SH3 and SYLF domain containing 1)
- STAB1 (stabilin 1)
- STEAP2 (STEAP2 metalloreductase)
- STON2 (stonin 2)
- TBC1D2B (TBC1 domain family member 2B)
- VLDLR (very low density lipoprotein receptor)

Genes annotated directly: involved in, IBA; IEA (13):
SNX33 SORT1 EQTN EEA1 SNX18 SH3GL3 BIN3 EPS15 RAB5B HIP1R SNX9 C9orf72 MYO1E

Further genes annotated to more specific terms (230):
A0A1D5QGH4, A0A5F8A5R9, ACKR3, ADGRB1, ADM, ADRB2, AGER, AIF1, AMN, AMPH, ANXA1, ANXA11, ANXA3, AP1B1, AP2A1, AP2A2, AP2B1, AP2S1, AP3B2, AP3M1, AP3M2, APOE, ARHGAP12, ARHGAP25, ARHGEF37,
ARR3, ARRB1, ARRB2, ASGR1, AXL, BECN1, BIN2, BLTP1, CALCRL, CALM3, CALY, CANX, CAPN2, CARMIL1, CAV2, CBL, CD14, CD36, CD81, CD9, CEACAM4, CLCN2, CLEC19A, CLEC7A, CLEC9A,
CLTA, CLTB, CLTC, CLTCL1, COLEC12, CORO1A, CTSL, CXCL16, CXCL8, CXCR1, CXCR2, DAB2, DIAPH1, DNAJC13, DNAJC6, DNASE2, DNM3, DOCK2, DRD3, ELANE, ELMO1, ENTHD1, ENTREP1, EPHX4, EPN1,
EPN2, EPN3, F7EYA0, FCER1G, FCER2, FCGR1A, FCGR3, FCHO1, FCHO2, FCHSD2, FCMR, FCN3, FGR, FNBP1L, FYN, GAK, GAS6, GAS7, GPR107, GRB2, GRK2, GRK3, GSN, GULP1, HFE,
HGS, HMMR, HSPA8, ICAM4, IFNG, IL10RA, INPP5F, ITCH, ITGAD, ITGAV, ITGB2, ITGB3, ITSN1, ITSN2, JMJD6, KCNN4, LDLRAD3, LDLRAP1, LEP, LEPR, LMBR1L, LMBRD1, LOC703257, LOC709412, LOC712405,
LRP1, LRP2, LRSAM1, LTAP1, LY75, LYVE1, MAPK1, MAPK3, MAPKAPK2, MAPKAPK3, MEGF10, MERTK, MESD, MFGE8, MLC1, MRC1, MRC2, MSR1, MST1R, MX1, MX2, MYD88, MYH9, NCF2, NCF4,
NEDD4, NEDD4L, NEURL1B, NEURL3, NLGN3, NOS2, NR1H3, OPHN1, PACSIN1, PECAM1, PIKFYVE, PLA2R1, PLD4, PLXNB2, PYCARD, RAB11FIP2, RAB15, RAB31, RAB34, RAB39A, RAB7A, RAB7B, RAB9A, RAB9B, RAC1,
RALA, RALB, RALBP1, RAMP1, RAMP2, RAMP3, RARA, SAG, SCARB1, SCARB2, SCYL2, SGIP1, SH3BP1, SH3GL2, SIGLEC1, SLC9B2, SNAP91, SNCA, SNCB, SNCG, SNX1, SNX5, SORL1, SRC, SRPX,
STAB2, STX1A, SYK, SYNJ1, SYNJ2, TAFA4, TFR2, TFRC, TGM2, THBS1, TICAM2, TIMD4, TLR4, TM9SF4, TMEM108, TMEM175, TPCN2, TREM2, TYRO3, TYROBP, VAMP2, VAMP7, VAV1, VAV2, VAV3,
WASF1, XKR4, XKR7, XKR8, YES1
